Disease: essential tremor 4
Species: Homo sapiens
Database: Rat Genome Database disease ontology annotations
Description: An essential tremor that has material basis in heterozygous mutation in FUS on chromosome 16p11.2.
Identifier: DOID:0111431
Synonyms: ETM4; hereditary essential tremor 4
Parent terms: is a autosomal dominant disease; is a essential tremor
Evidence codes: IAGP association of genotype and phenotype

Genes annotated directly (1):
- FUS (FUS DNA/RNA binding protein): IAGP from ClinVar; IAGP from OMIM; IAGP from ClinVar PMID:16199547; 12 more
